Organism: Mus musculus
Source: Enrichr library MGI Mammalian Phenotype 2017
Set type: genes associated with a phenotype

Genes (19):
Stac3, Ryr1, Lmod3, Bcar1, Neb, Mtm1, Calr, Klhl40, Lmod2, Med30, Myl2, Gaa, Hey2, Pdlim5, Cacna1s, Des, Ppp2r5c, Ldb3, Dst

Gene list: MP:0004091 abnormal Z lines
